# regulation of synaptic transmission, glutamatergic

Organism: Homo sapiens
Source: Harmonizome dataset GO Biological Process Annotations 2015
Set type: biological process

Any process that modulates the frequency, rate or extent of glutamatergic synaptic transmission, the process of communication from a neuron to another neuron across a synapse using the neurotransmitter glutamate. (Gene Ontology, GO_0051966)

Genes (45):
- ADCYAP1 (adenylate cyclase activating polypeptide 1)
- ADORA1 (adenosine A1 receptor)
- ATAD1 (ATPase family AAA domain containing 1)
- CNR1 (cannabinoid receptor 1)
- DRD1 (dopamine receptor D1)
- DRD2 (dopamine receptor D2)
- EGFR (epidermal growth factor receptor)
- GLUL (glutamate-ammonia ligase)
- GRIK1 (glutamate ionotropic receptor kainate type subunit 1)
- GRIK2 (glutamate ionotropic receptor kainate type subunit 2)
- GRIK3 (glutamate ionotropic receptor kainate type subunit 3)
- GRM1 (glutamate metabotropic receptor 1)
- GRM2 (glutamate metabotropic receptor 2)
- GRM3 (glutamate metabotropic receptor 3)
- GRM4 (glutamate metabotropic receptor 4)
- GRM5 (glutamate metabotropic receptor 5)
- GRM6 (glutamate metabotropic receptor 6)
- GRM7 (glutamate metabotropic receptor 7)
- GRM8 (glutamate metabotropic receptor 8)
- HTR1B (5-hydroxytryptamine receptor 1B)
- HTR2A (5-hydroxytryptamine receptor 2A)
- LRRK2 (leucine rich repeat kinase 2)
- MAPK8IP2 (mitogen-activated protein kinase 8 interacting protein 2)
- MEF2C (myocyte enhancer factor 2C)
- NLGN1 (neuroligin 1)
- NLGN2 (neuroligin 2)
- NLGN3 (neuroligin 3)
- NPS (neuropeptide S)
- NPY2R (neuropeptide Y receptor Y2)
- NRXN1 (neurexin 1)
- NTRK1 (neurotrophic receptor tyrosine kinase 1)
- NTRK2 (neurotrophic receptor tyrosine kinase 2)
- OPHN1 (oligophrenin 1)
- OXTR (oxytocin receptor)
- PLA2G6 (phospholipase A2 group VI)
- PSEN1 (presenilin 1)
- PTGS2 (prostaglandin-endoperoxide synthase 2)
- PTK2B (protein tyrosine kinase 2 beta)
- RELN (reelin)
- SERPINE2 (serpin family E member 2)
- SHANK3 (SH3 and multiple ankyrin repeat domains 3)
- SYT1 (synaptotagmin 1)
- TNR (tenascin R)
- UCN (urocortin)
- UNC13A (unc-13 homolog A)

Link: http://amigo.geneontology.org/amigo/term/GO:0051966
